Phenotype: abnormal primitive streak elongation
Species: Mus musculus
Database: Mouse Genome Informatics, Mammalian Phenotype annotations of single-gene genotypes
Description: any anomaly in the process by which the primitive streak extends anteriorly and elongates towards the distal (cranial) end of the embryo to reach its full length
Identifier: MP:0012685
Parent terms: is a abnormal embryonic tissue physiology

Genes whose perturbation gives this phenotype (11):
- Bptf (bromodomain PHD finger transcription factor): Bptf<Gt(A012C04)Wrst>/Bptf<Gt(A012C04)Wrst> PMID:18794365
- Eomes (eomesodermin): Eomes<tm1Apr>/Eomes<tm1Apr> PMID:10716450
- Fgf8 (fibroblast growth factor 8): Fgf8<tm1.2Mrt>/Fgf8<tm1.2Mrt> PMID:10421635; Fgf8<tm1.4Mrt>/Fgf8<tm1.4Mrt> PMID:10421635; Fgf8<tm1.2Mrt>/Fgf8<tm1.4Mrt> PMID:10421635
- Foxa2 (forkhead box A2): Foxa2<tm1Jrt>/Foxa2<tm1Jrt> PMID:11291865
- Frs2 (fibroblast growth factor receptor substrate 2): Frs2<tm3Scl>/Frs2<tm3Scl> PMID:15870281
- Gdf3 (growth differentiation factor 3): Gdf3<Gt(AD0857)Wtsi>/Gdf3<Gt(AD0857)Wtsi> PMID:17936261
- Lhx1 (LIM homeobox protein 1): Lhx1<tm1Bhr>/Lhx1<tm1Bhr> PMID:11291865; Lhx1<tm3.1Bhr>/Lhx1<tm3.1Bhr> PMID:10862151
- Otx2 (orthodenticle homeobox 2): Otx2<tm1Sla>/Otx2<tm1Sla> PMID:11291865
- Rab7 (RAB7, member RAS oncogene family): Rab7<tm1.2Ywd>/Rab7<tm1.2Ywd> PMID:22990867
- Smad2 (SMAD family member 2): Smad2<tm1Enl>/Smad2<+> PMID:9655392
- Zic3 (zinc finger protein of the cerebellum 3): Zic3<tm1Bca>/Zic3<tm1Bca> PMID:16397896; Zic3<tm1Bca>/Y PMID:16397896
